# negative regulation of myeloid cell differentiation

Organism: Macaca mulatta
Source: Gene Ontology annotations
Aspect: biological process
Evidence codes: IEA electronic annotation

Any process that stops, prevents, or reduces the frequency, rate or extent of myeloid cell differentiation.

Genes annotated directly: involved in, IEA (12):
- CDC73 (cell division cycle 73)
- CDK6 (cyclin dependent kinase 6)
- CTR9 (CTR9 homolog, Paf1/RNA polymerase II complex component)
- HOXA9 (homeobox A9)
- HOXB8 (homeobox B8)
- LEO1 (RNA polymerase-associated protein LEO1)
- MEIS1 (Meis homeobox 1)
- MEIS2 (Meis homeobox 2)
- PAF1 (PAF1 homolog, Paf1/RNA polymerase II complex component)
- PTK2B (protein tyrosine kinase 2 beta)
- SKIC8 (SKI8 subunit of superkiller complex)
- ZBTB16 (zinc finger and BTB domain containing 16)

Further genes annotated to more specific terms (31):
- ADIPOQ (adiponectin, C1Q and collagen domain containing)
- APCS (amyloid P component, serum)
- C1QC (complement C1q C chain)
- CCL3 (chemokine (C-C motif) ligand 3)
- FBN1 (fibrillin 1)
- FBXW7 (F-box and WD repeat domain containing 7)
- GPR137 (G protein-coupled receptor 137)
- GPR137B (G protein-coupled receptor 137B)
- GPR55 (G protein-coupled receptor 55)
- HOXA5 (homeobox A5)
- HOXA7 (homeobox A7)
- HSPA9 (heat shock protein family A (Hsp70) member 9)
- INPP5D (inositol polyphosphate-5-phosphatase D)
- KLF13 (KLF transcription factor 13)
- LDB1 (LIM domain binding 1)
- LILRB1 (leukocyte immunoglobulin like receptor B1)
- LRRC17 (leucine rich repeat containing 17)
- MAFB (MAF bZIP transcription factor B)
- MYB (MYB proto-oncogene, transcription factor)
- MYC (MYC proto-oncogene, bHLH transcription factor)
- PF4 (platelet factor 4)
- PRMT1 (protein arginine methyltransferase 1)
- RARA (retinoic acid receptor alpha)
- STAC2 (SH3 and cysteine rich domain 2)
- TAOK3 (TAO kinase 3)
- TCTA (T cell leukemia translocation altered)
- TMEM178A (transmembrane protein 178A)
- TNFAIP6 (TNF alpha induced protein 6)
- ZFP36 (ZFP36 ring finger protein)
- ZFP36L1 (ZFP36 ring finger protein like 1)
- ZFPM1 (zinc finger protein, FOG family member 1)

Identifier: GO:0045638
Synonyms: down regulation of myeloid cell differentiation; down-regulation of myeloid cell differentiation; downregulation of myeloid cell differentiation
Parent terms: is a negative regulation of cell differentiation; is a regulation of myeloid cell differentiation
Regulates: negatively regulates myeloid cell differentiation
Child terms with annotated genes: negative regulation of myeloid leukocyte differentiation (23); negative regulation of erythrocyte differentiation (7); negative regulation of megakaryocyte differentiation (3)
